Set: cardiac purkinje cell
Species: Homo sapiens
Database: Harmonizome dataset TISSUES Text-mining Tissue Protein Expression Evidence Scores
Description: Cells of the Purkinje fibers of the heart; they are large, clear, tightly packed cells with many gap junctions between them and thus conduct impulses rapidly. (BRENDA Tissue and Enzyme Source Ontology, BTO_0001032)
Set type: tissue
Association: protein-tissue associations from automated text-mining of biomedical literature
Measurement: association by text-mining

Genes (16):
CYSLTR2, PCP4, ANKRD1, ENPEP, CTNNBIP1, CSAD, SERPINA5, BBS2, CASQ2, PAH, CALM3, CALM2, CALM1, HLA-DRB1, NF1, KCNA4
